Disease: Primary Congenital Glaucoma 3, E
Species: Homo sapiens
Database: Rat Genome Database disease ontology annotations
Identifier: DOID:9005164
Synonyms: GLC3E; primary congenital glaucoma-3E
Parent terms: is a primary congenital glaucoma
Evidence codes: IAGP association of genotype and phenotype

Genes annotated directly (1):
- TEK (TEK receptor tyrosine kinase): IAGP from ClinVar; IAGP from OMIM; IAGP from ClinVar PMID:25741868; 2 more
